Organism: Homo sapiens
Source: Gene Ontology annotations
Aspect: biological process
Evidence codes: IDA direct assay

Genes annotated directly (1):
- CDK1 (cyclin dependent kinase 1): involved in, IDA PMID:28479321

Further genes annotated to more specific terms (9):
AURKB, BECN1, BIRC5, CDCA8, HNRNPU, INCENP, KAT2B, KAT5, SIRT1

GO term: regulation of attachment of mitotic spindle microtubules to kinetochore
Any process that modulates the frequency, rate or extent of attachment of spindle microtubules to kinetochore involved in mitotic sister chromatid segregation.
Identifier: GO:1902423
Synonyms: regulation of attachment of spindle microtubules to kinetochore involved in mitosis; regulation of attachment of spindle microtubules to kinetochore involved in mitotic sister chromatid segregation; regulation of attachment of spindle microtubules to mitotic chromosome; regulation of mitotic attachment of spindle microtubules to kinetochore
Parent terms: is a regulation of mitotic sister chromatid segregation; is a regulation of attachment of spindle microtubules to kinetochore; is a regulation of metaphase plate congression
Regulates: regulates attachment of mitotic spindle microtubules to kinetochore
Child terms with annotated genes: negative regulation of attachment of mitotic spindle microtubules to kinetochore (1); positive regulation of attachment of mitotic spindle microtubules to kinetochore (8); regulation of lateral attachment of mitotic spindle microtubules to kinetochore (1)
